Phenotype: Cardiac total anomalous pulmonary venous connection
Species: Homo sapiens
Database: Human Phenotype Ontology gene annotations
Description: Type 2 total anomalous pulmonary venous connection.
Identifier: HP:0011720
Synonyms: Cardiac total anomalous pulmonary venous connexion; Total anomalous pulmonary venous connection, intracardiac; Type 2 total anomalous pulmonary venous connection
Parent terms: is a Total anomalous pulmonary venous return

Genes with this phenotype in their diseases (1):
- WT1 (WT1 transcription factor): Meacham Winn Culler Syndrome (OMIM:608978, 1/13)
